microRNA set: mitochondrial electron transport, NADH to ubiquinone (GO:0006120)
Species: Mus musculus
Database: miEAA, GO Annotations indirect mature

microRNAs (12):
- mmu-let-7d-5p
- mmu-miR-124-3p
- mmu-miR-1a-3p
- mmu-miR-206-3p
- mmu-miR-30a-5p
- mmu-miR-30d-5p
- mmu-miR-34b-5p
- mmu-miR-381-3p
- mmu-miR-452-5p
- mmu-miR-495-3p
- mmu-miR-5101
- mmu-miR-541-5p
